monoatomic cation transport
Saccharomyces cerevisiae S288C, Gene Ontology annotations

The directed movement of a monoatomic cation, into, out of or within a cell, or between cells, by means of some agent such as a transporter or pore. Monatomic cations (also called simple cations) are positively charged ions consisting of exactly one atom.

Identifier: GO:0006812
Parent terms: is a monoatomic ion transport
Child terms with annotated genes: metal ion transport (101); monoatomic cation transmembrane transport (162)
Aspect: biological process
Evidence codes: IBA biological aspect of ancestor; IDA direct assay; IEA electronic annotation; IMP mutant phenotype

Genes annotated directly (7):
- ALR2 (putative Mg(2+) transporter ALR2): involved in, IMP PMID:9430719
- HOL1 (Hol1p): involved in, IMP PMID:8955402
- PMP3 (Pmp3p): involved in, IMP PMID:10835350
- CSC1 (Csc1p): involved in, IDA PMID:24503647
- ECM27 (Ecm27p): involved in, IBA
- YCX1 (Ycx1p): involved in, IBA
- ALR1 (Mg(2+) transporter ALR1): involved in, IMP PMID:9430719

Genes annotated directly: involved in, IEA (17):
CCC2, COT1, ENA1, ENA2, ENA5, KHA1, MMT1, MMT2, MSC2, NHA1, NHX1, PCA1, TRK1, TRK2, VCX1, VNX1, ZRC1

Further genes annotated to more specific terms (174):
VMA4, RGT2, AI3, MFM1, GEX2, COX12, VMA11, YPR170W-B, JEN1, TIS11, YCF1, YLH47, MRX19, PIC2, CTR2, PHO89, STL1, BPT1, VMA7, HIP1, ATM1, ATP18, DAP1, COX19, AI5_ALPHA,
VMA9, VOA1, STV1, COX9, HXT5, VMA2, KCH1, VMA5, HXT8, COB, PFK2, SIT1, PMA1, ATX1, FET4, BXI1, SPO75, PMA2, VMA10, HXT4, FIT1, COX7, COX5B, SMF2, ZRT2,
MAL11, PFK1, MDM38, HXT3, GEM1, MGM1, ATP4, HXT17, ZRG17, YKE4, MAL31, VMA13, QCR9, YVC1, ATX2, SNF3, VPH1, HXT7, ARN2, COX1, MRS4, AI4, RSN1, AI2, CCH1,
HXT1, HXT2, COX4, COX5A, PHO84, GDT1, AIM14, FTR1, RIP1, HXT14, OLI1, FIT3, HXT6, VMA1, MNR2, PRM6, AAC1, QCR10, COR1, GEX1, HXT15, MID1, QCR2, GMC1, TIM11,
FRE1, MPH3, PMR1, ATP2, QCR8, VMA16, FIT2, CTR1, HXT13, FRE6, BSD2, DNM1, FRE5, ATP6, YDL199C, COX8, ZRT3, FET3, FTH1, PHM7, CSG2, ATP20, YPK9, MPH2, COX13,
ARN1, AAC3, FET5, ECM7, COX2, COX17, ATP7, PUG1, RIM2, FRE3, MRS2, HXT16, MRS3, ZRT1, VMA3, ATP1, SOD1, GAL2, CYT1, FRE2, SMF1, VHC1, FRE4, ATP3, FRE8,
QDR2, YOR1, CCS1, QCR7, HXT10, CCC1, MME1, QCR6, ATP8, TOK1, ENB1, HXT11, SMF3, FRE7, COX3, VMA6, CTR3, PET9, VMA8, HXT9, PMC1, TDH3, COX6, SIA1
